sensitive to lithium (part 3 of 3)
Schizosaccharomyces pombe, PomBase single-locus phenotype annotations

A phenotype observed in the vegetative growth phase of the life cycle in which cells show increased sensitivity to lithium ions. Cells stop growing (and may die) at a concentration of lithium ions that allows wild type cells to grow.

Identifier: FYPO:0001719
Synonyms: hypersensitive to lithium; sensitive to lithium during vegetative growth; sensitive to lithium ions
Parent terms: is a increased sensitivity to chemical during vegetative growth

Genes whose perturbation gives this phenotype, continued:
- sim3: sim3delta (deletion, cell growth assay) PMID:37787768
- sip1 (Pof6-interacting protein Sip1 AP-1 accessory protein): sip1delta (deletion, cell growth assay) PMID:37787768
- sir1: sir1delta (deletion, cell growth assay) PMID:37787768
- skb1 (protein arginine N-methyltransferase Skb1): skb1delta (deletion, cell growth assay) PMID:37787768
- ski2: ski2delta (deletion, cell growth assay) PMID:37787768
- ski3: ski3delta (deletion, cell growth assay) PMID:37787768
- sle1: sle1delta (deletion, cell growth assay) PMID:37787768
- slm1: slm1delta (deletion, cell growth assay) PMID:37787768
- slr1: slr1delta (deletion, cell growth assay) PMID:37787768
- sls1: sls1delta (deletion, cell growth assay) PMID:37787768
- smd3: smd3delta (deletion, cell growth assay) PMID:37787768
- smp4: smp4delta (deletion, cell growth assay) PMID:37787768
- snd301 (pho88 family protein): snd301delta (deletion, cell growth assay) PMID:37787768
- snf59: snf59delta (deletion, cell growth assay) PMID:37787768
- sno1 (glutamine aminotransferase subunit): sno1delta (deletion, cell growth assay) PMID:37787768
- snr1: snr1delta (deletion, cell growth assay) PMID:37787768
- snu23: snu23delta (deletion, cell growth assay) PMID:37787768
- snz1: snz1delta (deletion, cell growth assay) PMID:37787768
- sod2: sod2delta (deletion, cell growth assay) PMID:37787768
- sod22: sod22delta (deletion, cell growth assay) PMID:37787768
- spa2: spa2delta (deletion, cell growth assay) PMID:37787768
- SPBC460.05: SPBC460.05delta (deletion, cell growth assay) PMID:37787768
- spc1: spc1delta (deletion, cell growth assay) PMID:37787768
- spc2: spc2delta (deletion, cell growth assay) PMID:37787768
- spc34: spc34delta (deletion, cell growth assay) PMID:37787768
- spe1: spe1delta (deletion, cell growth assay) PMID:37787768
- spf1: spf1delta (deletion, cell growth assay) PMID:37787768
- spf38: spf38delta (deletion, cell growth assay) PMID:37787768
- spo5: spo5delta (deletion, cell growth assay) PMID:37787768
- spo9: spo9delta (deletion, cell growth assay) PMID:37787768
- SPOM_SPAC1039.03: SPAC1039.03delta (deletion, cell growth assay) PMID:37787768
- SPOM_SPAC1039.07C: SPAC1039.07cdelta (deletion, cell growth assay) PMID:37787768
- SPOM_SPAC1039.08: soa1delta (deletion, cell growth assay) PMID:37787768
- SPOM_SPAC10F6.15: SPAC10F6.15delta (deletion, cell growth assay) PMID:37787768
- SPOM_SPAC10F6.17C: ptc5delta (deletion, cell growth assay) PMID:37787768
- SPOM_SPAC110.06: SPAC110.06delta (deletion, cell growth assay) PMID:37787768
- SPOM_SPAC11D3.01C: SPAC11D3.01cdelta (deletion, cell growth assay) PMID:37787768
- SPOM_SPAC11D3.03C: SPAC11D3.03cdelta (deletion, cell growth assay) PMID:37787768
- SPOM_SPAC11D3.10: SPAC11D3.10delta (deletion, cell growth assay) PMID:37787768
- SPOM_SPAC11D3.15: oxp1delta (deletion, cell growth assay) PMID:37787768
- SPOM_SPAC11E3.10: SPAC11E3.10delta (deletion, cell growth assay) PMID:37787768
- SPOM_SPAC1327.01C: SPAC1327.01cdelta (deletion, cell growth assay) PMID:37787768
- SPOM_SPAC13C5.05C: SPAC13C5.05cdelta (deletion, cell growth assay) PMID:37787768
- SPOM_SPAC144.17C: SPAC144.17cdelta (deletion, cell growth assay) PMID:37787768
- SPOM_SPAC1565.03: SPAC1565.03delta (deletion, cell growth assay) PMID:37787768
- SPOM_SPAC15A10.06: nhx1delta (deletion, cell growth assay) PMID:37787768
- SPOM_SPAC15A10.07: SPAC15A10.07delta (deletion, cell growth assay) PMID:37787768
- SPOM_SPAC1687.17C: SPAC1687.17cdelta (deletion, cell growth assay) PMID:37787768
- SPOM_SPAC1687.21: SPAC1687.21delta (deletion, cell growth assay) PMID:37787768
- SPOM_SPAC16A10.03C: SPAC16A10.03cdelta (deletion, cell growth assay) PMID:37787768
- SPOM_SPAC1783.01: SPAC1783.01delta (deletion, cell growth assay) PMID:37787768
- SPOM_SPAC1805.14: SPAC1805.14delta (deletion, cell growth assay) PMID:37787768
- SPOM_SPAC1834.10C: SPAC1834.10cdelta (deletion, cell growth assay) PMID:37787768
- SPOM_SPAC186.07C: SPAC186.07cdelta (deletion, cell growth assay) PMID:37787768
- SPOM_SPAC186.08C: ldh1delta (deletion, cell growth assay) PMID:37787768
- SPOM_SPAC18B11.03C: SPAC18B11.03cdelta (deletion, cell growth assay) PMID:37787768
- SPOM_SPAC18G6.13: eas1delta (deletion, cell growth assay) PMID:37787768
- SPOM_SPAC1952.06C (uncharacterized protein): SPAC1952.06cdelta (deletion, cell growth assay) PMID:37787768
- SPOM_SPAC1952.08C (pyridoxamine 5'-phosphate oxidase): SPAC1952.08cdelta (deletion, cell growth assay) PMID:37787768
- SPOM_SPAC1952.10C: SPAC1952.10cdelta (deletion, cell growth assay) PMID:37787768
- SPOM_SPAC1B2.06: SPAC1B2.06delta (deletion, cell growth assay) PMID:37787768
- SPOM_SPAC1B3.20: SPAC1B3.20delta (deletion, cell growth assay) PMID:37787768
- SPOM_SPAC1F12.06C: SPAC1F12.06cdelta (deletion, cell growth assay) PMID:37787768
- SPOM_SPAC1F12.10C: SPAC1F12.10cdelta (deletion, cell growth assay) PMID:37787768
- SPOM_SPAC20G4.09: SPAC20G4.09delta (deletion, cell growth assay) PMID:37787768
- SPOM_SPAC227.17C: rea1delta (deletion, cell growth assay) PMID:37787768
- SPOM_SPAC22F8.05: SPAC22F8.05delta (deletion, cell growth assay) PMID:37787768
- SPOM_SPAC23C4.04C (uncharacterized protein): SPAC23C4.04cdelta (deletion, cell growth assay) PMID:37787768
- SPOM_SPAC24H6.13: SPAC24H6.13delta (deletion, cell growth assay) PMID:37787768
- SPOM_SPAC25B8.08: SPAC25B8.08delta (deletion, cell growth assay) PMID:37787768
- SPOM_SPAC26H5.07C: SPAC26H5.07cdelta (deletion, cell growth assay) PMID:37787768
- SPOM_SPAC27E2.03C (Obg-like ATPase): ola1delta (deletion, cell growth assay) PMID:37787768
- SPOM_SPAC27E2.11C: SPAC27E2.11cdelta (deletion, cell growth assay) PMID:37787768
- SPOM_SPAC27E2.12: SPAC27E2.12delta (deletion, cell growth assay) PMID:37787768
- SPOM_SPAC27E2.14: SPAC27E2.14delta (deletion, cell growth assay) PMID:37787768
- SPOM_SPAC29A4.22: SPAC29A4.22delta (deletion, cell growth assay) PMID:37787768
- SPOM_SPAC2F3.16: SPAC2F3.16delta (deletion, cell growth assay) PMID:37787768
- SPOM_SPAC2F3.18C: SPAC2F3.18cdelta (deletion, cell growth assay) PMID:37787768
- SPOM_SPAC2H10.04 (uncharacterized protein): SPAC2H10.04delta (deletion, cell growth assay) PMID:37787768
- SPOM_SPAC30D11.14C: SPAC30D11.14cdelta (deletion, cell growth assay) PMID:37787768
- SPOM_SPAC323.04: SPAC323.04delta (deletion, cell growth assay) PMID:37787768
- SPOM_SPAC3C7.04: SPAC3C7.04delta (deletion, cell growth assay) PMID:37787768
- SPOM_SPAC3H8.08C: SPAC3H8.08cdelta (deletion, cell growth assay) PMID:37787768
- SPOM_SPAC458.02C: SPAC458.02cdelta (deletion, cell growth assay) PMID:37787768
- SPOM_SPAC4G8.04: SPAC4G8.04delta (deletion, cell growth assay) PMID:37787768
- SPOM_SPAC4G8.08: mrs4delta (deletion, cell growth assay) PMID:37787768
- SPOM_SPAC4H3.17: SPAC4H3.17delta (deletion, cell growth assay) PMID:37787768
- SPOM_SPAC56E4.03: SPAC56E4.03delta (deletion, cell growth assay) PMID:37787768
- SPOM_SPAC57A10.08C: SPAC57A10.08cdelta (deletion, cell growth assay) PMID:37787768
- SPOM_SPAC57A7.05: SPAC57A7.05delta (deletion, cell growth assay) PMID:37787768
- SPOM_SPAC5D6.04: SPAC5D6.04delta (deletion, cell growth assay) PMID:37787768
- SPOM_SPAC607.02C (uncharacterized protein): SPAC607.02cdelta (deletion, cell growth assay) PMID:37787768
- SPOM_SPAC652.01: SPAC652.01delta (deletion, cell growth assay) PMID:37787768
- SPOM_SPAC683.03: SPAC683.03delta (deletion, cell growth assay) PMID:37787768
- SPOM_SPAC688.03C: SPAC688.03cdelta (deletion, cell growth assay) PMID:37787768
- SPOM_SPAC688.16: SPAC688.16delta (deletion, cell growth assay) PMID:37787768
- SPOM_SPAC694.02 (DDL60-like DEAD/DEAH box helicase): SPAC694.02delta (deletion, cell viability assay) PMID:34984977
- SPOM_SPAC694.03: SPAC694.03delta (deletion, cell growth assay) PMID:37787768
- SPOM_SPAC694.04C: myg1delta (deletion, cell growth assay) PMID:37787768
- SPOM_SPAC6B12.04C: SPAC6B12.04cdelta (deletion, cell growth assay) PMID:37787768
- SPOM_SPAC6F6.19: sap34delta (deletion, cell growth assay) PMID:37787768
- SPOM_SPAC750.08C: SPAC750.08cdelta (deletion, cell growth assay) PMID:37787768
- SPOM_SPAC7D4.12C: SPAC7D4.12cdelta (deletion, cell growth assay) PMID:37787768
- SPOM_SPAC824.09C (GTPase-activating protein): age1delta (deletion, cell growth assay) PMID:37787768
- SPOM_SPAC869.04: SPAC869.04delta (deletion, cell growth assay) PMID:37787768
- SPOM_SPAC8C9.04 (uncharacterized protein): SPAC8C9.04delta (deletion, cell growth assay) PMID:37787768
- SPOM_SPAC8E11.05C: laa2delta (deletion, cell growth assay) PMID:37787768
- SPOM_SPAC8F11.08C: SPAC8F11.08cdelta (deletion, cell growth assay) PMID:37787768
- SPOM_SPAC9.02C: SPAC9.02cdelta (deletion, cell growth assay) PMID:37787768
- SPOM_SPAC926.06C: SPAC926.06cdelta (deletion, cell growth assay) PMID:37787768
- SPOM_SPAC9E9.15: SPAC9E9.15delta (deletion, cell growth assay) PMID:37787768
- SPOM_SPAC9G1.07: SPAC9G1.07delta (deletion, cell growth assay) PMID:37787768
- SPOM_SPAC9G1.08C: phi1delta (deletion, cell growth assay) PMID:37787768
- SPOM_SPAP8A3.07C: aro3delta (deletion, cell growth assay) PMID:37787768
- SPOM_SPAPB17E12.14C: SPAPB17E12.14cdelta (deletion, cell growth assay) PMID:37787768
- SPOM_SPAPB1E7.08C: SPAPB1E7.08cdelta (deletion, cell growth assay) PMID:37787768
- SPOM_SPAPB2B4.06: SPAPB2B4.06delta (deletion, cell growth assay) PMID:37787768
- SPOM_SPAPB2B4.07: SPAPB2B4.07delta (deletion, cell growth assay) PMID:37787768
- SPOM_SPBC1105.01: SPBC1105.01delta (deletion, cell growth assay) PMID:37787768
- SPOM_SPBC1198.03C: SPBC1198.03cdelta (deletion, cell growth assay) PMID:37787768
- SPOM_SPBC12C2.01C (uncharacterized protein): SPBC12C2.01cdelta (deletion, cell growth assay) PMID:37787768
- SPOM_SPBC12C2.03C: SPBC12C2.03cdelta (deletion, cell growth assay) PMID:37787768
- SPOM_SPBC12D12.05C: SPBC12D12.05cdelta (deletion, cell growth assay) PMID:37787768
- SPOM_SPBC14F5.10C: SPBC14F5.10cdelta (deletion, cell growth assay) PMID:37787768
- SPOM_SPBC1604.03C: SPBC1604.03cdelta (deletion, cell growth assay) PMID:37787768
- SPOM_SPBC1604.04: SPBC1604.04delta (deletion, cell growth assay) PMID:37787768
- SPOM_SPBC1604.12: SPBC1604.12delta (deletion, cell growth assay) PMID:37787768
- SPOM_SPBC1685.04: SPBC1685.04delta (deletion, cell growth assay) PMID:37787768
- SPOM_SPBC16A3.14: SPBC16A3.14delta (deletion, cell growth assay) PMID:37787768
- SPOM_SPBC16C6.01C: SPBC16C6.01cdelta (deletion, cell viability assay) PMID:34984977
- SPOM_SPBC16E9.02C (CUE domain protein): SPBC16E9.02cdelta (deletion, cell growth assay) PMID:37787768
- SPOM_SPBC16E9.15: SPBC16E9.15delta (deletion, cell growth assay) PMID:37787768
- SPOM_SPBC16G5.17: SPBC16G5.17delta (deletion, cell growth assay) PMID:37787768
- SPOM_SPBC1703.13C: mir1delta (deletion, cell growth assay) PMID:37787768
- SPOM_SPBC1709.16C: SPBC1709.16cdelta (deletion, cell growth assay) PMID:37787768
- SPOM_SPBC1773.16C: SPBC1773.16cdelta (deletion, cell growth assay) PMID:37787768
- SPOM_SPBC1778.09: SPBC1778.09delta (deletion, cell growth assay) PMID:37787768
- SPOM_SPBC17A3.05C: SPBC17A3.05cdelta (deletion, cell growth assay) PMID:37787768
- SPOM_SPBC17G9.12C: SPBC17G9.12cdelta (deletion, cell growth assay) PMID:37787768
- SPOM_SPBC1861.05: SPBC1861.05delta (deletion, cell growth assay) PMID:37787768
- SPOM_SPBC18H10.05 (WD repeat-containing protein): SPBC18H10.05delta (deletion, cell growth assay) PMID:37787768
- SPOM_SPBC1A4.04: SPBC1A4.04delta (deletion, cell growth assay) PMID:37787768
- SPOM_SPBC20F10.02C (uncharacterized protein): SPBC20F10.02cdelta (deletion, cell growth assay) PMID:37787768
- SPOM_SPBC215.01 (GTPase-activating protein): gyp4delta (deletion, cell growth assay) PMID:37787768
- SPOM_SPBC215.06C: SPBC215.06cdelta (deletion, cell growth assay) PMID:37787768
- SPOM_SPBC216.03: SPBC216.03delta (deletion, cell growth assay) PMID:37787768
- SPOM_SPBC21C3.14C: SPBC21C3.14cdelta (deletion, cell growth assay) PMID:37787768
- SPOM_SPBC21D10.08C: SPBC21D10.08cdelta (deletion, cell growth assay) PMID:37787768
- SPOM_SPBC23G7.13C: SPBC23G7.13cdelta (deletion, cell growth assay) PMID:37787768
- SPOM_SPBC25B2.03: SPBC25B2.03delta (deletion, cell growth assay) PMID:37787768
- SPOM_SPBC25B2.10: cru1delta (deletion, cell growth assay) PMID:37787768
- SPOM_SPBC27B12.07: SPBC27B12.07delta (deletion, cell growth assay) PMID:37787768
- SPOM_SPBC2A9.02: SPBC2A9.02delta (deletion, cell growth assay) PMID:37787768
- SPOM_SPBC2A9.14: SPBC2A9.14delta (deletion, cell growth assay) PMID:37787768
- SPOM_SPBC36.11: SPBC36.11delta (deletion, cell growth assay) PMID:37787768
- SPOM_SPBC3F6.01C: hpp5delta (deletion, cell growth assay) PMID:37787768
- SPOM_SPBC4.02C: SPBC4.02cdelta (deletion, cell growth assay) PMID:37787768
- SPOM_SPBC405.03C: SPBC405.03cdelta (deletion, cell growth assay) PMID:37787768
- SPOM_SPBC428.10 (uncharacterized protein): SPBC428.10delta (deletion, cell growth assay) PMID:37787768
- SPOM_SPBC428.12C: SPBC428.12cdelta (deletion, cell growth assay) PMID:37787768
- SPOM_SPBC530.11C: SPBC530.11cdelta (deletion, cell growth assay) PMID:37787768
- SPOM_SPBC557.02C: SPBC557.02cdelta (deletion, cell growth assay) PMID:37787768
- SPOM_SPBC56F2.05C: SPBC56F2.05cdelta (deletion, cell growth assay) PMID:37787768
- SPOM_SPBC577.11: SPBC577.11delta (deletion, cell growth assay) PMID:37787768
- SPOM_SPBC651.04: SPBC651.04delta (deletion, cell growth assay) PMID:37787768
- SPOM_SPBC651.07: SPBC651.07delta (deletion, cell growth assay) PMID:37787768
- SPOM_SPBC713.07C (polyphosphatase): SPBC713.07cdelta (deletion, cell growth assay) PMID:37787768
- SPOM_SPBC713.14C: SPBC713.14cdelta (deletion, cell growth assay) PMID:37787768
- SPOM_SPBC776.06C: SPBC776.06cdelta (deletion, cell growth assay) PMID:37787768
- SPOM_SPBC83.16C: SPBC83.16cdelta (deletion, cell growth assay) PMID:37787768
- SPOM_SPBC8D2.11: SPBC8D2.11delta (deletion, cell growth assay) PMID:37787768
- SPOM_SPBP22H7.04: mrx15delta (deletion, cell growth assay) PMID:37787768
- SPOM_SPBP23A10.17: SPBP23A10.17delta (deletion, cell growth assay) PMID:37787768
- SPOM_SPBP35G2.04C: SPBP35G2.04cdelta (deletion, cell growth assay) PMID:37787768
- SPOM_SPBPB10D8.01: SPBPB10D8.01delta (deletion, cell growth assay) PMID:37787768
- SPOM_SPBPB10D8.04C: ssu1delta (deletion, cell growth assay) PMID:37787768
- SPOM_SPBPB10D8.06C: ssu3delta (deletion, cell growth assay) PMID:37787768
- SPOM_SPBPB10D8.07C: ssu4delta (deletion, cell growth assay) PMID:37787768
- SPOM_SPBPB21E7.05 (uncharacterized protein): SPBPB21E7.05delta (deletion, cell growth assay) PMID:37787768
- SPOM_SPBPB21E7.09: SPBPB21E7.09delta (deletion, cell growth assay) PMID:37787768
- SPOM_SPBPB21E7.11: SPBPB21E7.11delta (deletion, cell growth assay) PMID:37787768
- SPOM_SPBPB2B2.05: SPBPB2B2.05delta (deletion, cell growth assay) PMID:37787768
- SPOM_SPBPB2B2.08: SPBPB2B2.08delta (deletion, cell growth assay) PMID:37787768
- SPOM_SPBPB8B6.05C: SPBPB8B6.05cdelta (deletion, cell growth assay) PMID:37787768
- SPOM_SPCC1259.08: SPCC1259.08delta (deletion, cell growth assay) PMID:37787768
- SPOM_SPCC1494.08C: SPCC1494.08cdelta (deletion, cell viability assay) PMID:34984977
- SPOM_SPCC1529.01: SPCC1529.01delta (deletion, cell growth assay) PMID:37787768
- SPOM_SPCC1672.09: SPCC1672.09delta (deletion, cell growth assay) PMID:37787768
- SPOM_SPCC16C4.04: pex26delta (deletion, cell growth assay) PMID:37787768
- SPOM_SPCC1739.01: SPCC1739.01delta (deletion, cell growth assay) PMID:37787768
- SPOM_SPCC18.03: SPCC18.03delta (deletion, cell growth assay) PMID:37787768
- SPOM_SPCC18.17C: hsm3delta (deletion, cell growth assay) PMID:37787768
- SPOM_SPCC1840.07C: SPCC1840.07cdelta (deletion, cell growth assay) PMID:37787768
- SPOM_SPCC18B5.05C: SPCC18B5.05cdelta (deletion, cell growth assay) PMID:37787768
- SPOM_SPCC191.03C: SPCC191.03cdelta (deletion, cell growth assay) PMID:37787768
- SPOM_SPCC1919.04: SPCC1919.04delta (deletion, cell growth assay) PMID:37787768
- SPOM_SPCC306.11 (uncharacterized protein): SPCC306.11delta (deletion, cell growth assay) PMID:37787768
- SPOM_SPCC320.05: sul3delta (deletion, cell growth assay) PMID:37787768
- SPOM_SPCC330.19C: SPCC330.19cdelta (deletion, cell growth assay) PMID:37787768
- SPOM_SPCC4B3.06C: SPCC4B3.06cdelta (deletion, cell growth assay) PMID:37787768
- SPOM_SPCC4B3.13 (MatE family transporter): SPCC4B3.13delta (deletion, cell growth assay) PMID:37787768
- SPOM_SPCC4G3.12C: SPCC4G3.12cdelta (deletion, cell growth assay) PMID:37787768
- SPOM_SPCC569.05C: SPCC569.05cdelta (deletion, cell growth assay) PMID:37787768
- SPOM_SPCC569.06 (uncharacterized protein): SPCC569.06delta (deletion, cell growth assay) PMID:37787768
- SPOM_SPCC569.07: SPCC569.07delta (deletion, cell growth assay) PMID:37787768
- SPOM_SPCC569.09: SPCC569.09delta (deletion, cell growth assay) PMID:37787768
- SPOM_SPCC584.03C: SPCC584.03cdelta (deletion, cell growth assay) PMID:37787768
- SPOM_SPCC594.02C (uncharacterized protein): SPCC594.02cdelta (deletion, cell growth assay) PMID:37787768
- SPOM_SPCC594.04C: SPCC594.04cdelta (deletion, cell growth assay) PMID:37787768
- SPOM_SPCC613.01: SPCC613.01delta (deletion, cell growth assay) PMID:37787768
- SPOM_SPCC613.03: ssp120delta (deletion, cell growth assay) PMID:37787768
- SPOM_SPCC622.14: SPCC622.14delta (deletion, cell growth assay) PMID:37787768
- SPOM_SPCC63.06: wdr89delta (deletion, cell growth assay) PMID:37787768
- SPOM_SPCC645.12C: SPCC645.12cdelta (deletion, cell growth assay) PMID:37787768
- SPOM_SPCC663.15C: SPCC663.15cdelta (deletion, cell growth assay) PMID:37787768
- SPOM_SPCC70.08C: SPCC70.08cdelta (deletion, cell growth assay) PMID:37787768
- SPOM_SPCC70.10: SPCC70.10delta (deletion, cell growth assay) PMID:37787768
- SPOM_SPCC736.13: SPCC736.13delta (deletion, cell growth assay) PMID:37787768
- SPOM_SPCC757.02C: SPCC757.02cdelta (deletion, cell growth assay) PMID:37787768
- SPOM_SPCC757.13: SPCC757.13delta (deletion, cell growth assay) PMID:37787768
- SPOM_SPCC777.12C: SPCC777.12cdelta (deletion, cell growth assay) PMID:37787768
- SPOM_SPCC794.15: SPCC794.15delta (deletion, cell growth assay) PMID:37787768
- SPOM_SPCC825.01 (ATP-binding cassette protein): SPCC825.01delta (deletion, cell growth assay) PMID:37787768
- SPOM_SPCC965.10: SPCC965.10delta (deletion, cell growth assay) PMID:37787768
- SPOM_SPCP20C8.01C: SPCP20C8.01cdelta (deletion, cell growth assay) PMID:37787768
- SPOM_SPNCRNA.189: SPNCRNA.189delta (deletion, cell viability assay) PMID:34984977
- spt6: spt6delta (deletion, cell growth assay) PMID:37787768
- spx2 (SPX/EXS domain-containing protein): spx2delta (deletion, cell growth assay) PMID:37787768
- srb11 (cyclin CycC-like Srb mediator subunit Srb11): srb11delta (deletion, cell growth assay) PMID:37787768
- srm1: srm1delta (deletion, cell growth assay) PMID:37787768
- sro1: sro1delta (deletion, cell growth assay) PMID:37787768
- srp1: srp1delta (deletion, cell growth assay) PMID:37787768
- srp14 (signal recognition particle subunit Srp14): srp14delta (deletion, cell growth assay) PMID:37787768
- srx1: srx1delta (deletion, cell growth assay) PMID:37787768
- ssd1 (succinate-semialdehyde dehydrogenase (NAD(P)(+))): ssd1delta (deletion, cell growth assay) PMID:37787768
- ssn6 (transcriptional corepressor Ssn6): ssn6delta (deletion, cell growth assay) PMID:37787768
- ssr3: ssr3delta (deletion, cell growth assay) PMID:37787768
- ssr4 (SWI/SNF and RSC complex subunit Ssr4): ssr4delta (deletion, cell growth assay) PMID:37787768
- ste24: ste24delta (deletion, cell growth assay) PMID:37787768
- sti1: sti1delta (deletion, cell growth assay) PMID:37787768
- str1: str1delta (deletion, cell growth assay) PMID:37787768
- sty1: sty1delta (deletion, cell growth assay) PMID:37787768
- sua1: sua1delta (deletion, cell growth assay) PMID:37787768
- sul1: sul1delta (deletion, cell growth assay) PMID:37787768
- sus1: sus1delta (deletion, cell growth assay) PMID:37787768
- svf1 (ER to Golgi ceramide transport protein, lipocalin superfamily Svf1): svf1delta (deletion, cell growth assay) PMID:37787768
- svp26: svp26delta (deletion, cell growth assay) PMID:37787768
- swc2: swc2delta (deletion, cell growth assay) PMID:37787768
- swc5: swc5delta (deletion, cell growth assay) PMID:37787768
- swd1: swd1delta (deletion, cell growth assay) PMID:37787768
- swd22: swd22delta (deletion, cell growth assay) PMID:37787768
- swd3: swd3delta (deletion, cell growth assay) PMID:37787768
- swi2: swi2delta (deletion, cell growth assay) PMID:37787768
- swi6: swi6delta (deletion, cell growth assay) PMID:37787768
- sws1: sws1delta (deletion, cell growth assay) PMID:37787768
- swt1: swt1delta (deletion, cell growth assay) PMID:37787768
- sxa1: sxa1delta (deletion, cell growth assay) PMID:37787768
- syj2: syj2delta (deletion, cell growth assay) PMID:37787768
- tah18: tah18delta (deletion, cell growth assay) PMID:37787768
- tam6: dmo2delta (deletion, cell growth assay) PMID:37787768
- tan1: tan1delta (deletion, cell growth assay) PMID:37787768
- tas3: tas3delta (deletion, cell growth assay) PMID:37787768
- tcb2 (tricalbin, C2 domain protein (phospholipid binding) ER-plasma membrane tethering protein Tcb2): tcb2delta (deletion, cell growth assay) PMID:37787768
- tcb3: tcb3delta (deletion, cell growth assay) PMID:37787768
- tco89: tco89delta (deletion, cell growth assay) PMID:37787768
- tdh1: tdh1delta (deletion, cell growth assay) PMID:37787768
- tdp1: tdp1delta (deletion, cell growth assay) PMID:37787768
- tea1: tea1delta (deletion, cell growth assay) PMID:37787768
- tea2: tea2delta (deletion, cell growth assay) PMID:37787768
- tef103: tef103delta (deletion, cell growth assay) PMID:37787768
- thf1: thf1delta (deletion, cell growth assay) PMID:37787768
- thi1 (DNA-binding transcription factor Thi1): thi1delta (deletion, cell growth assay) PMID:37787768
- thi201: thi201delta (deletion, cell growth assay) PMID:37787768
- thi7: thi7delta (deletion, cell growth assay) PMID:37787768
- tho3: tho3delta (deletion, cell growth assay) PMID:37787768
- tho5: tho5delta (deletion, cell growth assay) PMID:37787768
- tho7: tho7delta (deletion, cell growth assay) PMID:37787768
- tif213 (translation initiation factor eIF2 gamma subunit tif213): tif213delta (deletion, cell growth assay) PMID:37787768
- tim15 (TIM23 translocase complex subunit Tim15): zim17delta (deletion, cell growth assay) PMID:37787768
- tip1: tip1delta (deletion, cell growth assay) PMID:37787768
- tip41: tip41delta (deletion, cell growth assay) PMID:37787768
- tit1: tit1delta (deletion, cell growth assay) PMID:37787768
- tlc4: tlc4delta (deletion, cell viability assay) PMID:34984977
- tls1: tls1delta (deletion, cell growth assay) PMID:37787768
- tma22: tma22delta (deletion, cell growth assay) PMID:37787768
- tma23: tma23delta (deletion, cell growth assay) PMID:37787768
- toe1: toe1delta (deletion, cell growth assay) PMID:37787768
- toe3: toe3delta (deletion, cell growth assay) PMID:37787768
- tom7: tom7delta (deletion, cell growth assay) PMID:37787768
- tor1: tor1delta (deletion, cell growth assay) PMID:37787768
- tos4: tos4delta (deletion, cell growth assay) PMID:37787768
- tpp2: tpp2delta (deletion, cell growth assay) PMID:37787768
- tpr1: tpr1delta (deletion, cell growth assay) PMID:37787768
- tps1: tps1delta (deletion, cell growth assay) PMID:37787768
- tps3: tps3delta (deletion, cell growth assay) PMID:37787768
- trk1: trk1delta (deletion, cell growth assay) PMID:37787768; trk1delta (deletion, cell growth assay) PMID:16164595; trk1delta (deletion, cell growth assay) PMID:15870269
- trk2: trk2delta (deletion, cell growth assay) PMID:37787768; trk2delta (deletion, cell growth assay) PMID:16164595
- trm401: trm401delta (deletion, cell growth assay) PMID:37787768
- trm5: trm5delta (deletion, cell growth assay) PMID:37787768
- trm61 (tRNA (m1A) methyltransferase complex catalytic subunit Trm61): trm61delta (deletion, cell growth assay) PMID:37787768
- trm732: trm732delta (deletion, cell growth assay) PMID:37787768
- trm734: trm734delta (deletion, cell growth assay) PMID:37787768
- trm8: trm8delta (deletion, cell growth assay) PMID:37787768
- trm82: trm82delta (deletion, cell growth assay) PMID:37787768
- trs8502: trs8502delta (deletion, cell growth assay) PMID:37787768
- trx2: trx2delta (deletion, cell growth assay) PMID:37787768
- tsc1: tsc1delta (deletion, cell growth assay) PMID:37787768
- tsp0: tsp0delta (deletion, cell growth assay) PMID:37787768
- tum1: tum1delta (deletion, cell growth assay) PMID:37787768
- tup12: tup12delta (deletion, cell growth assay) PMID:37787768
- uap1: uap1delta (deletion, cell growth assay) PMID:37787768
- ubc12: ubc12delta (deletion, cell growth assay) PMID:37787768
- ubc13: ubc13delta (deletion, cell growth assay) PMID:37787768
- ubc6: ubc6delta (deletion, cell growth assay) PMID:37787768
- ubi1: ubi1delta (deletion, cell growth assay) PMID:37787768
- ubi3: ubi3delta (deletion, cell growth assay) PMID:37787768
- ubp11: ubp11delta (deletion, cell growth assay) PMID:37787768
- ubp16: ubp16delta (deletion, cell growth assay) PMID:37787768
- ubp4: ubp4delta (deletion, cell growth assay) PMID:37787768
- ubp6: ubp6delta (deletion, cell growth assay) PMID:37787768
- ubr1: ubr1delta (deletion, cell growth assay) PMID:37787768
- ubx2: ubx2delta (deletion, cell growth assay) PMID:37787768
- uge1 (UDP-glucose 4-epimerase Uge1): uge1delta (deletion, cell growth assay) PMID:37787768
- upf1: upf1delta (deletion, cell growth assay) PMID:37787768
- upf2: upf2delta (deletion, cell growth assay) PMID:37787768
- upf3: upf3delta (deletion, cell growth assay) PMID:37787768
- ura1: ura1delta (deletion, cell growth assay) PMID:37787768
- ura2: ura2delta (deletion, cell growth assay) PMID:37787768
- ure2: ure2delta (deletion, cell growth assay) PMID:37787768
- uri1: uri1delta (deletion, cell growth assay) PMID:37787768
- uro1: uro1delta (deletion, cell growth assay) PMID:37787768
- usp102: usp102delta (deletion, cell growth assay) PMID:37787768
- uvi15: uvi15delta (deletion, cell growth assay) PMID:37787768
- vac7: vac7delta (deletion, cell growth assay) PMID:37787768
- vas2 (AP-1 complex subunit sigma): vas2delta (deletion, cell growth assay) PMID:37787768
- vgl1: vgl1delta (deletion, cell growth assay) PMID:37787768
- vid27: vid27delta (deletion, cell growth assay) PMID:37787768
- vps1: vps1delta (deletion, cell growth assay) PMID:37787768
- vps10: vps10delta (deletion, cell growth assay) PMID:37787768
- vps11: vps11delta (deletion, cell growth assay) PMID:37787768
- vps1301: vps1301delta (deletion, cell growth assay) PMID:37787768
- vps16: vps16delta (deletion, cell growth assay) PMID:37787768
- vps17: vps17delta (deletion, cell growth assay) PMID:37787768
- vps25: vps25delta (deletion, cell growth assay) PMID:37787768
- vps26: vps26delta (deletion, cell growth assay) PMID:37787768
- vps29: vps29delta (deletion, cell growth assay) PMID:37787768
- vps3 (GTPase regulator Vps3): vps3delta (deletion, cell growth assay) PMID:37787768
- vps35: vps35delta (deletion, cell growth assay) PMID:37787768
- vps36: vps36delta (deletion, cell growth assay) PMID:37787768; vps36delta (deletion, cell growth assay) PMID:29856841
- vps38: vps38delta (deletion, cell growth assay) PMID:37787768
- vps41 (HOPS complex subunit Vps41): vps41delta (deletion, cell growth assay) PMID:37787768
- vps55 (protein Vps55): vps55delta (deletion, cell growth assay) PMID:37787768
- vps66: vps66delta (deletion, cell growth assay) PMID:37787768
- vps68: vps68delta (deletion, cell growth assay) PMID:37787768
- vps71: vps71delta (deletion, cell growth assay) PMID:37787768
- vps8: vps8delta (deletion, cell growth assay) PMID:37787768
- vps901: vps901delta (deletion, cell growth assay) PMID:37787768
- vtc4: vtc4delta (deletion, cell growth assay) PMID:37787768
- wbp4: wbp4delta (deletion, cell growth assay) PMID:37787768
- wee1: wee1delta (deletion, cell growth assay) PMID:37787768
- whi2: whi2delta (deletion, cell growth assay) PMID:37787768
- win1: win1delta (deletion, cell growth assay) PMID:37787768
- wis1: wis1delta (deletion, cell growth assay) PMID:37787768
- wis2: wis2delta (deletion, cell growth assay) PMID:37787768
- wis4: wis4delta (deletion, cell growth assay) PMID:37787768
- wos2: wos2delta (deletion, cell growth assay) PMID:37787768
- wsp1: wsp1delta (deletion, cell growth assay) PMID:37787768
- wtf20 (wtf antidote-like meiotic drive suppressor Wtf20): wtf20delta (deletion, cell growth assay) PMID:37787768
- wtf23: wtf23delta (deletion, cell growth assay) PMID:37787768
- wwm2: wwm2delta (deletion, cell growth assay) PMID:37787768
- xan1: xan1delta (deletion, cell growth assay) PMID:37787768
- xap5: xap5delta (deletion, cell growth assay) PMID:37787768
- yam8: yam8delta (deletion, cell growth assay) PMID:37787768
- yhb1 (nitric oxide dioxygenase): yhb1delta (deletion, cell growth assay) PMID:37787768
- yip12: yip12delta (deletion, cell growth assay) PMID:37787768
- yip5: yip5delta (deletion, cell growth assay) PMID:37787768
- yme1: yme1delta (deletion, cell growth assay) PMID:37787768
- ymr1: ymr1delta (deletion, cell growth assay) PMID:37787768
- ypa1: ypa1delta (deletion, cell growth assay) PMID:37787768
- ypa2: ypa2delta (deletion, cell growth assay) PMID:37787768
- ypt7 (GTPase Ypt7): ypt7delta (deletion, cell growth assay) PMID:37787768
- ypt71: ypt71delta (deletion, cell growth assay) PMID:37787768
- yta12: yta12delta (deletion, cell growth assay) PMID:37787768
- yta4: yta4delta (deletion, cell growth assay) PMID:37787768
- zds1: zds1delta (deletion, cell growth assay) PMID:37787768
- zip1: zip1delta (deletion, cell growth assay) PMID:37787768
- zip3: zip3delta (deletion, cell growth assay) PMID:37787768
- zrg17: zrg17delta (deletion, cell growth assay) PMID:37787768
- zrt1: zrt1delta (deletion, cell growth assay) PMID:37787768
